Organism: Caenorhabditis elegans
Source: WormEnrichr library Coexpression Predicted GO Cellular Component 2018
Set type: genes predicted for the term from their co-expression with genes already linked to it

Genes (200):
abcf-3, acaa-2, acl-7, aco-2, acox-1.2, acox-1.4, act-5, adk-1, aldo-1, alp-1, amt-4, anmt-2, asb-2, asg-2, atad-3, atn-1, bcat-1, bckd-1B, best-14, C05C10.3, C14B9.10, C16A3.5, C18B2.5, C45E5.1, cct-3,
copb-1, coq-8, cox-15, cpr-4, cpr-5, cpz-2, cri-3, csq-1, ctsa-3.1, cyc-1, cyc-2.1, cyn-1, cyn-3, daf-22, daf-31, dap-3, ddl-3, dhs-3, dpy-5, ech-5, ech-7, eif-3.E, eif-3.H, elo-1, elo-2,
elo-3, elo-6, eppl-1, erfa-1, etfa-1, etfb-1, exc-15, F32H5.1, F54D5.7, F56F10.1, fard-1, fars-1, fce-1, gas-1, gcst-1, gfm-1, gldc-1, got-1.2, gsnl-1, gta-1, haf-4, haf-6, haf-9, hpd-1, hsp-60,
hxk-2, ifb-2, ife-1, irg-8, ivd-1, K02D10.1, kat-1, ldp-1, lec-1, lev-11, lhgd-1, lon-3, lpd-5, mai-2, mans-2, men-1, mpc-1, mppa-1, mrpl-11, mrpl-22, mrpl-38, mrpl-45, mrpl-46, mrpl-47, mrps-15,
mrps-18B, mrps-9, ndab-1, ndua-7, ndub-5, ndub-8, nduf-6, nduf-7, nduf-9, ndus-8, nduv-2, nep-17, nep-22, nsun-2, nuo-1, nuo-2, nuo-4, nuo-5, nuo-6, pas-7, pcp-2, pcp-3, pcp-4, pdhb-1, pgm-1,
pgm-2, pho-1, pph-5, prdh-1, R07E3.1, R102.4, R119.3, rack-1, rhr-1, rol-6, rpl-10L, rpl-13, rpl-14, rpl-15, rpl-17, rpl-19, rpl-21, rpl-22, rpl-24, rpl-26, rpl-27, rpl-27A, rpl-3, rpl-32, rpl-35,
rpl-36A, rpl-6, rpl-7, rpl-8, rpl-9, rplp-0, rps-10, rps-11, rps-14, rps-15, rps-15A, rps-18, rps-19, rps-20, rps-23, rps-27A, rps-3, rps-3A, rps-4, rps-5, rps-7, rps-8, rps-9, rpsa-1, sec-23,
smd-1, smp-2, spg-7, sqt-1, srf-3, T02G5.7, T02H6.11, taco-1, tag-10, tba-4, timm-17B.1, timm-23, tmem-135, tpi-1, tufm-1, tufm-2, ubq-2, vha-11, vha-16, vha-4, vha-6, Y16B4A.2, Y37E3.17, Y48G10A.1, zip-3

Gene list: plasma membrane respiratory chain complex I (GO:0045272)
